GO term: multicellular organismal response to stress
Species: Rattus norvegicus
Database: Gene Ontology annotations
Description: Any process that results in a change in state or activity of a multicellular organism (in terms of movement, secretion, enzyme production, gene expression, etc.) as a result of a stimulus indicating the organism is under stress. The stress is usually, but not necessarily, exogenous (e.g. temperature, humidity, ionizing radiation).
Identifier: GO:0033555
Parent terms: is a response to stress; is a multicellular organismal process
Child terms with annotated genes: response to isolation stress (15); fear response (53); response to pain (56); general adaptation syndrome (11); response to psychosocial stress (6)
Aspect: biological process
Evidence codes: IDA direct assay; IEA electronic annotation; IEP expression pattern; ISO sequence orthology

Genes annotated directly (16):
- Grin2a (glutamate ionotropic receptor NMDA type subunit 2A): involved in, IEP PMID:26679226
- Acp5 (acid phosphatase 5, tartrate resistant): involved in, IEP PMID:19113077
- Grin2b (glutamate ionotropic receptor NMDA type subunit 2B): involved in, IEP PMID:20309729
- Pnoc (prepronociceptin): involved in, IEP PMID:12093594
- Avp (arginine vasopressin): involved in, IEP PMID:17443128
- Prkcg (protein kinase C, gamma): involved in, IEA
- Hmgcs2 (3-hydroxy-3-methylglutaryl-CoA synthase 2): involved in, IEP PMID:16962226
- Nrg1 (neuregulin 1): involved in, IEP PMID:27133902
- Ncam1 (neural cell adhesion molecule 1): involved in, IDA PMID:17429411
- Erbb2 (erb-b2 receptor tyrosine kinase 2): involved in, IEP PMID:27133902; IEA
- Lrp11 (LDL receptor related protein 11): involved in, IEA; ISO
- Adcyap1r1 (ADCYAP receptor type I): involved in, IEP PMID:19181454
- Dbh (dopamine beta-hydroxylase): involved in, IEA
- Erbb4 (erb-b2 receptor tyrosine kinase 4): involved in, IEP PMID:27133902; IEA
- Crhr1 (corticotropin releasing hormone receptor 1): involved in, IEA
- Prl (prolactin): involved in, IEP PMID:17573075

Genes annotated directly: acts upstream of or within, ISO (9):
Comt, Grm7, Hdac5, Ido1, Kiaa0319, Mecp2, Ppp3ca, Selenon, Umod

Genes annotated directly: involved in, ISO (4):
Adam11, Kcne2, Nos1, Pten

Further genes annotated to more specific terms (121):
- Aco2 (aconitase 2)
- Adcyap1 (adenylate cyclase activating polypeptide 1)
- Adra2a (adrenoceptor alpha 2A)
- Adrb1 (adrenoceptor beta 1)
- Akt1 (AKT serine/threonine kinase 1)
- Als2 (alsin Rho guanine nucleotide exchange factor ALS2)
- Ankfn1 (ankyrin-repeat and fibronectin type III domain containing 1)
- Aqp9 (aquaporin 9)
- Asic1 (acid sensing ion channel subunit 1)
- Asic4 (acid sensing ion channel subunit family member 4)
- Atat1 (alpha tubulin acetyltransferase 1)
- Atp1a2 (ATPase Na+/K+ transporting subunit alpha 2)
- Atp1a3 (ATPase Na+/K+ transporting subunit alpha 3)
- Bcl2 (BCL2, apoptosis regulator)
- Bdnf (brain-derived neurotrophic factor)
- Brinp1 (BMP/retinoic acid inducible neural specific 1)
- Cacna1a (calcium voltage-gated channel subunit alpha1 A)
- Cacna1b (calcium voltage-gated channel subunit alpha1 B)
- Cacna1e (calcium voltage-gated channel subunit alpha1 E)
- Calca (calcitonin-related polypeptide alpha)
- Camk2b (calcium/calmodulin-dependent protein kinase II beta)
- Capn2 (calpain 2)
- Ccl2 (C-C motif chemokine ligand 2)
- Cntnap2 (contactin associated protein 2)
- Col6a1 (collagen type VI alpha 1 chain)
- Crh (corticotropin releasing hormone)
- Crhr2 (corticotropin releasing hormone receptor 2)
- Dbi (diazepam binding inhibitor, acyl-CoA binding protein)
- Deaf1 (DEAF1 transcription factor)
- Dpp4 (dipeptidylpeptidase 4)
- Drd1 (dopamine receptor D1)
- Drd4 (dopamine receptor D4)
- Ednrb (endothelin receptor type B)
- Eif4e (eukaryotic translation initiation factor 4E)
- Eif4g1 (eukaryotic translation initiation factor 4 gamma 1)
- Esr2 (estrogen receptor 2)
- Ext1 (exostosin glycosyltransferase 1)
- Fads1 (fatty acid desaturase 1)
- Fbxl20 (F-box and leucine-rich repeat protein 20)
- Gabra5 (gamma-aminobutyric acid type A receptor subunit alpha 5)
- Gad1 (glutamate decarboxylase 1)
- Gch1 (GTP cyclohydrolase 1)
- Git2 (GIT ArfGAP 2)
- Gja4 (gap junction protein, alpha 4)
- Glp1r (glucagon-like peptide 1 receptor)
- Gpr39 (G protein-coupled receptor 39)
- Gria1 (glutamate ionotropic receptor AMPA type subunit 1)
- Grik1 (glutamate ionotropic receptor kainate type subunit 1)
- Grik2 (glutamate ionotropic receptor kainate type subunit 2)
- Hcn1 (hyperpolarization-activated cyclic nucleotide-gated potassium channel 1)
- Hcrt (hypocretin neuropeptide precursor)
- Hras (HRas proto-oncogene, GTPase)
- Hsf1 (heat shock transcription factor 1)
- Hsp90aa1 (heat shock protein 90 alpha family class A member 1)
- Htr1a (5-hydroxytryptamine receptor 1A)
- Htr2c (5-hydroxytryptamine receptor 2C)
- Htr7 (5-hydroxytryptamine receptor 7)
- Il1b (interleukin 1 beta)
- Kcnip3 (potassium voltage-gated channel interacting protein 3)
- Kctd16 (potassium channel tetramerization domain containing 16)
- Kras (KRAS proto-oncogene, GTPase)
- Large1 (LARGE xylosyl- and glucuronyltransferase 1)
- Lgals1 (galectin 1)
- Lpar5 (lysophosphatidic acid receptor 5)
- Lypd1 (Ly6/Plaur domain containing 1)
- Mapk8ip2 (mitogen-activated protein kinase 8 interacting protein 2)
- Mdk (midkine)
- Mir154 (microRNA 154)
- Mir223 (microRNA 223)
- Morc1 (MORC family CW-type zinc finger 1)
- Mtor (mechanistic target of rapamycin kinase)
- Napepld (N-acyl phosphatidylethanolamine phospholipase D)
- Neurod2 (neuronal differentiation 2)
- Nmur2 (neuromedin U receptor 2)
- Npy2r (neuropeptide Y receptor Y2)
- Nr2e1 (nuclear receptor subfamily 2, group E, member 1)
- Nr4a2 (nuclear receptor subfamily 4, group A, member 2)
- Ntrk1 (neurotrophic receptor tyrosine kinase 1)
- Osm (oncostatin M)
- P2rx2 (purinergic receptor P2X 2)
- P2rx3 (purinergic receptor P2X 3)
- P2rx4 (purinergic receptor P2X 4)
- Pde8b (phosphodiesterase 8B)
- Penk (proenkephalin)
- Pirt (phosphoinositide-interacting regulator of transient receptor potential channels)
- Pnmt (phenylethanolamine-N-methyltransferase)
- Reln (reelin)
- Ret (ret proto-oncogene)
- Rps6kb1 (ribosomal protein S6 kinase B1)
- Runx1 (RUNX family transcription factor 1)
- Scn10a (sodium voltage-gated channel alpha subunit 10)
- Scn11a (sodium voltage-gated channel alpha subunit 11)
- Scn3a (sodium voltage-gated channel alpha subunit 3)
- Scn9a (sodium voltage-gated channel alpha subunit 9)
- Slc1a1 (solute carrier family 1 member 1)
- Slc45a4 (solute carrier family 45, member 4)
- Slc6a2 (solute carrier family 6 member 2)
- Slco1b2 (solute carrier organic anion transporter family member 1B2)
- Slitrk4 (SLIT and NTRK-like family, member 4)
- Sod2 (superoxide dismutase 2)
- Spire1 (spire-type actin nucleation factor 1)
- Taar4 (trace amine-associated receptor 4)
- Tac1 (tachykinin, precursor 1)
- Tacr1 (tachykinin receptor 1)
- Th (tyrosine hydroxylase)
- Thbs1 (thrombospondin 1)
- Thbs4 (thrombospondin 4)
- Tmem45b (transmembrane protein 45b)
- Tmem74 (transmembrane protein 74)
- Tnf (tumor necrosis factor)
- Trpa1 (transient receptor potential cation channel, subfamily A, member 1)
- Trpv1 (transient receptor potential cation channel, subfamily V, member 1)
- Tspo (translocator protein)
- Ucn (urocortin)
- Ucn2 (urocortin 2)
- Ucn3 (urocortin 3)
- Usp46 (ubiquitin specific peptidase 46)
- Vdac1 (voltage-dependent anion channel 1)
- Vdac3 (voltage-dependent anion channel 3)
- Vwa1 (von Willebrand factor A domain containing 1)
- Zfp212 (Zinc finger protein 212)
